Gene set: autoimmunity
Species: Homo sapiens
Database: Harmonizome dataset HPO Gene-Disease Associations
Link: http://compbio.charite.de/hpoweb/showterm?id=HP:0002960
Set type: phenotype
Association: gene-phenotype associations by mapping disease genes to disease phenotypes
Measurement: association by data aggregation

Genes (79):
- ADA2 (adenosine deaminase 2)
- IL6 (interleukin 6)
- ITGAM (integrin subunit alpha M)
- LRBA (LPS responsive beige-like anchor protein)
- STAT4 (signal transducer and activator of transcription 4)
- ARVCF (ARVCF delta catenin family member)
- C1QB (complement C1q B chain)
- LCK (LCK proto-oncogene, Src family tyrosine kinase)
- CAV1 (caveolin 1)
- PAX4 (paired box 4)
- GALC (galactosylceramidase)
- ADA (adenosine deaminase)
- FOXP3 (forkhead box P3)
- HLA-DRB1 (major histocompatibility complex, class II, DR beta 1)
- ACP5 (acid phosphatase 5, tartrate resistant)
- RAG1 (recombination activating 1)
- C4A (complement C4A (Chido/Rodgers blood group))
- LMNB2 (lamin B2)
- CCR6 (C-C motif chemokine receptor 6)
- GP1BB (glycoprotein Ib platelet subunit beta)
- PRTN3 (proteinase 3)
- COMT (catechol-O-methyltransferase)
- KMT2D (lysine methyltransferase 2D)
- IL7R (interleukin 7 receptor)
- CD247 (CD247 molecule)
- IL2RB (interleukin 2 receptor subunit beta)
- HLA-DPB1 (major histocompatibility complex, class II, DP beta 1)
- PLCG2 (phospholipase C gamma 2)
- PTEN (phosphatase and tensin homolog)
- TREX1 (three prime repair exonuclease 1)
- CTLA4 (cytotoxic T-lymphocyte associated protein 4)
- LIG4 (DNA ligase 4)
- FAS (Fas cell surface death receptor)
- TYK2 (tyrosine kinase 2)
- WAS (WASP actin nucleation promoting factor)
- SERPING1 (serpin family G member 1)
- C1R (complement C1r)
- C1QA (complement C1q A chain)
- FCGR2C (Fc gamma receptor IIc (gene/pseudogene))
- CCN2 (cellular communication network factor 2)
- C1S (complement C1s)
- TBX1 (T-box transcription factor 1)
- IRF5 (interferon regulatory factor 5)
- HIRA (histone cell cycle regulator)
- TRAC (T cell receptor alpha constant)
- PTPN22 (protein tyrosine phosphatase non-receptor type 22)
- RAG2 (recombination activating 2)
- PNP (purine nucleoside phosphorylase)
- CASP10 (caspase 10)
- AIRE (autoimmune regulator)
- C8A (complement C8 alpha chain)
- C2 (complement C2)
- NBN (nibrin)
- WIPF1 (WAS/WASL interacting protein family member 1)
- DNASE1L3 (deoxyribonuclease 1L3)
- CHD7 (chromodomain helicase DNA binding protein 7)
- RMRP (RNA component of mitochondrial RNA processing endoribonuclease)
- IL2RG (interleukin 2 receptor subunit gamma)
- DCLRE1C (DNA cross-link repair 1C)
- FASLG (Fas ligand)
- C1QC (complement C1q C chain)
- C1GALT1C1 (C1GALT1 specific chaperone 1)
- CD3G (CD3 gamma subunit of T-cell receptor complex)
- ICOS (inducible T cell costimulator)
- KIAA0319L (KIAA0319 like)
- PEPD (peptidase D)
- BTK (Bruton tyrosine kinase)
- STIM1 (stromal interaction molecule 1)
- NHEJ1 (non-homologous end joining factor 1)
- PTPN2 (protein tyrosine phosphatase non-receptor type 2)
- MIF (macrophage migration inhibitory factor)
- ITK (IL2 inducible T cell kinase)
- HLA-DQB1 (major histocompatibility complex, class II, DQ beta 1)
- MMP2 (matrix metallopeptidase 2)
- UFD1 (ubiquitin recognition factor in ER associated degradation 1)
- IL2RA (interleukin 2 receptor subunit alpha)
- TNFRSF13B (TNF receptor superfamily member 13B)
- ANKRD55 (ankyrin repeat domain 55)
- PRKCD (protein kinase C delta)
